Organism: Mus musculus
Source: Alliance of Genome Resources curated wild-type expression (part 9 of 10)
Aspect: anatomical structure

Genes expressed here, continued:
- Sla (src-like adaptor): (TS22, RNA in situ) PMID:17953485; (TS22, RNA in situ) PMID:14681479
- Slc11a1: (TS28, RT-PCR)
- Slc12a2: (TS27, RNA in situ) PMID:11287208; (TS23, RNA in situ) PMID:11287208
- Slc12a5: (TS26, western) PMID:14648690; (TS26, RNA in situ) PMID:12588844; 6 more
- Slc12a9: (TS22, RNA in situ) PMID:14681479
- Slc13a2: (TS22, RNA in situ) PMID:14681479
- Slc13a3: (TS23, RNA in situ) PMID:16602821; (TS28, RNA in situ) PMID:16602821
- Slc14a2: (TS23, RNA in situ) PMID:21267068; (TS22, RNA in situ) PMID:14681479
- Slc15a2: (TS22, RNA in situ) PMID:14681479
- Slc15a3: (TS28, knock-in reporter) PMID:24194600
- Slc16a1: (TS22, RNA in situ) PMID:14681479
- Slc16a10: (TS23, RT-PCR) PMID:21264952; (TS26, RT-PCR) PMID:21264952; 3 more
- Slc16a2: (TS23, RT-PCR) PMID:21264952; (TS27, RT-PCR) PMID:21264952; 3 more
- Slc16a3: (TS28, RNA in situ) PMID:16602821; (TS23, RNA in situ) PMID:16602821; 1 more
- Slc16a6: (TS23, RNA in situ) PMID:16602821; (TS28, RNA in situ) PMID:16602821
- Slc17a5: (TS28, immunohistochemistry) PMID:16023578
- Slc17a6: (TS28, knock-in reporter) PMID:24194600; (TS25, RNA in situ) PMID:17651422
- Slc17a7: (TS26, immunohistochemistry) PMID:32553155; (TS28, RNA in situ) PMID:28463228; 6 more
- Slc17a8 (solute carrier family 17 (sodium-dependent inorganic phosphate cotransporter), member 8): (TS23, RNA in situ) PMID:21267068
- Slc19a1: (TS22, RNA in situ) PMID:14681479
- Slc1a1: (TS23, RNA in situ) PMID:16602821; (TS28, RNA in situ) PMID:16602821; 3 more
- Slc1a2: (TS28, RT-PCR) PMID:8601800; (TS28, RT-PCR); 4 more
- Slc1a3: (TS28, RT-PCR) PMID:8601800; (TS25, RNA in situ) PMID:8601800; 9 more
- Slc1a5: (TS22, RNA in situ) PMID:14681479
- Slc1a6: (TS28, RNA in situ) PMID:16602821; (TS23, RNA in situ) PMID:16602821
- Slc20a1: (TS22, RNA in situ) PMID:14681479
- Slc22a13: (TS22, RNA in situ) PMID:14681479
- Slc22a17: (TS23, RNA in situ) PMID:16602821; (TS28, RNA in situ) PMID:16602821; 1 more
- Slc22a6: (TS28, RT-PCR)
- Slc23a2 (solute carrier family 23 (nucleobase transporters), member 2): (TS23, RNA in situ) PMID:16602821; (TS28, RNA in situ) PMID:16602821
- Slc23a3: (TS28, RT-PCR)
- Slc24a1: (TS28, RNA in situ) PMID:15226823
- Slc25a1: (TS28, RT-PCR) PMID:14614146
- Slc25a27: (TS26, western) PMID:19646951; (TS22, western) PMID:19646951; 3 more
- Slc25a3: (TS22, RNA in situ) PMID:14681479
- Slc25a5: (TS28, RNA in situ) PMID:15226823
- Slc26a2: (TS28, RT-PCR)
- Slc26a7: (TS22, RNA in situ) PMID:14681479
- Slc27a1: (TS22, RNA in situ) PMID:14681479
- Slc27a3: (TS22, RNA in situ) PMID:14681479
- Slc29a1: (TS28, RNA in situ) PMID:16602821; (TS23, RNA in situ) PMID:16602821
- Slc29a4: (TS28, RT-PCR) PMID:17408864; (TS28, knock-in reporter) PMID:24194600
- Slc2a1: (TS28, RT-PCR)
- Slc2a3: (TS28, RNA in situ) PMID:16602821; (TS23, RNA in situ) PMID:16602821; 1 more
- Slc2a4: (TS28, RNA in situ) PMID:10965149; (TS28, RT-PCR)
- Slc2a5: (TS23, RNA in situ) PMID:16602821
- Slc30a1: (TS22, RNA in situ) PMID:14681479
- Slc30a10 (solute carrier family 30, member 10): (TS28, RNA in situ) PMID:16602821; (TS23, RNA in situ) PMID:16602821
- Slc30a3: (TS26, RNA in situ) PMID:12401442; (TS28, immunohistochemistry) PMID:20659958
- Slc31a1 (solute carrier family 31, member 1): (TS22, RNA in situ) PMID:14681479
- Slc31a2 (solute carrier family 31, member 2): (TS28, RNA in situ) PMID:15226823
- Slc32a1: (TS28, immunohistochemistry) PMID:22262902; (TS23, RNA in situ) PMID:16602821; 4 more
- Slc35d1: (TS28, knock-in reporter) PMID:24194600
- Slc35h1: (TS28, knock-in reporter) PMID:24194600; (TS23, RNA in situ) PMID:16602821; 1 more
- Slc38a10: (TS22, RNA in situ) PMID:14681479
- Slc39a1: (TS22, RNA in situ) PMID:14681479
- Slc39a3: (TS22, RNA in situ) PMID:14681479
- Slc40a1: (TS28, knock-in reporter) PMID:24194600; (TS28, knock-in reporter)
- Slc41a3 (solute carrier family 41, member 3): (TS22, RNA in situ) PMID:14681479
- Slc43a3: (TS28, RNA in situ) PMID:16602821; (TS23, RNA in situ) PMID:16602821
- Slc45a4: (TS23, RNA in situ) PMID:16602821; (TS28, RNA in situ) PMID:16602821
- Slc46a3: (TS28, knock-in reporter) PMID:24194600
- Slc4a10: (TS28, knock-in reporter) PMID:24194600; (TS26, RNA in situ) PMID:15567717
- Slc4a8 (solute carrier family 4 (anion exchanger), member 8): (TS22, RNA in situ) PMID:14681479
- Slc50a1: (TS28, knock-in reporter) PMID:24194600
- Slc5a3: (TS22, RNA in situ) PMID:14681479
- Slc5a7: (TS28, RT-PCR) PMID:15885806; (TS26, RT-PCR) PMID:15885806; 4 more
- Slc61a1: (TS28, RT-PCR) PMID:27272503
- Slc67a1: (TS22, RNA in situ) PMID:14681479
- Slc6a1: (TS28, RT-PCR); (TS22, RNA in situ) PMID:17953485; 1 more
- Slc6a11: (TS28, knock-in reporter); (TS28, RNA in situ) PMID:15226823; 1 more
- Slc6a12: (TS28, RT-PCR)
- Slc6a13: (TS28, RT-PCR)
- Slc6a17: (TS22, RNA in situ) PMID:14681479
- Slc6a2 (solute carrier family 6 (neurotransmitter transporter, noradrenalin), member 2): (TS28, RT-PCR) PMID:17408864
- Slc6a4: (TS28, RNA in situ) PMID:16602821; (TS23, RNA in situ) PMID:16602821
- Slc6a8: (TS22, RNA in situ) PMID:14681479; (TS27, RNA in situ) PMID:16033648
- Slc6a9: (TS28, knock-in reporter); (TS28, RNA in situ) PMID:16602821; 1 more
- Slc72a1 (solute carrier family 71 member 1): (TS28, northern) PMID:9299464
- Slc75a1: (TS28, knock-in reporter) PMID:24194600
- Slc7a14: (TS23, RNA in situ) PMID:16602821; (TS28, RNA in situ) PMID:16602821; 1 more
- Slc7a5: (TS28, RT-PCR) PMID:21264952; (TS27, RT-PCR) PMID:21264952; 3 more
- Slc7a8 (solute carrier family 7 (cationic amino acid transporter, y+ system), member 8): (TS23, RT-PCR) PMID:21264952; (TS28, RT-PCR) PMID:21264952; 4 more
- Slc8a1: (TS24, western) PMID:29551690; (TS28, RNA in situ) PMID:21862448; 6 more
- Slc8a3: (TS28, immunohistochemistry) PMID:29551690; (TS28, western) PMID:29551690; 2 more
- Slc9a1: (TS22, RNA in situ) PMID:14681479
- Slc9a6: (TS28, knock-in reporter)
- Slc9a8: (TS22, RNA in situ) PMID:14681479
- Slco1c1: (TS23, RT-PCR) PMID:21264952; (TS27, RT-PCR) PMID:21264952; 5 more
- Slco4a1: (TS25, RT-PCR) PMID:21264952; (TS27, RT-PCR) PMID:21264952; 3 more
- Slco4c1: (TS28, RT-PCR) PMID:21264952; (TS23, RT-PCR) PMID:21264952; 3 more
- Slit1: (TS28, RNA in situ) PMID:15226823
- Slit2: (TS28, RNA in situ) PMID:15226823; (TS22, RNA in situ) PMID:34321999; 1 more
- Slit3: (TS25, RT-PCR) PMID:29623926
- Slitrk1: (TS26, RNA in situ) PMID:19924824; (TS28, western) PMID:18794888; 1 more
- Slitrk2: (TS25, RNA in situ) PMID:14550773; (TS28, RNA in situ) PMID:16602821; 1 more
- Slitrk3: (TS26, RNA in situ) PMID:19924824; (TS25, RNA in situ) PMID:14550773
- Slitrk4: (TS25, RNA in situ) PMID:14550773; (TS26, RNA in situ) PMID:19924824
- Slitrk5: (TS25, RNA in situ) PMID:14550773; (TS26, RNA in situ) PMID:19924824
- Slk (STE20-like kinase): (TS28, western) PMID:12480135
- Sltm: (TS27, RNA in situ) PMID:16033648
- Smad1: (TS22, RNA in situ) PMID:14681479
- Smad5: (TS22, RNA in situ) PMID:14681479
- Smad6: (TS28, RNA in situ) PMID:16602821; (TS23, RNA in situ) PMID:16602821
- Smarca1: (TS28, RNA in situ) PMID:16602821; (TS28, RNA in situ) PMID:11359880; 2 more
- Smarca4 (SWI/SNF related, matrix associated, actin dependent regulator of chromatin, subfamily a, member 4): (TS22, RNA in situ) PMID:14681479
- Smarca5: (TS27, RNA in situ) PMID:11359880; (TS22, RNA in situ) PMID:14681479; 1 more
- Smarcad1: (TS26, knock-in reporter) PMID:1489724; (TS26, RNA in situ) PMID:1489724
- Smarcc2: (TS27, western) PMID:36305367; (TS28, western) PMID:36305367
- Smarcd1 (SWI/SNF related BAF chromatin remodeling complex subunit D1): (TS28, RNA in situ) PMID:15226823
- Smarcd3: (TS28, RNA in situ) PMID:14701856
- Smc1a: (TS22, RNA in situ) PMID:14681479
- Smc2 (structural maintenance of chromosomes 2): (TS22, RNA in situ) PMID:14681479; (TS28, RT-PCR)
- Smc3: (TS22, RNA in situ) PMID:14681479
- Smc4: (TS22, RNA in situ) PMID:14681479
- Smim11: (TS22, RNA in situ) PMID:14681479; (TS28, knock-in reporter) PMID:24194600
- Smim40: (TS28, RNA in situ) PMID:15226823
- Smn1 (survival motor neuron 1): (TS28, RNA in situ) PMID:9434164; (TS28, RNA in situ) PMID:15226823
- Smo: (TS23, RNA in situ) PMID:16602821; (TS28, RNA in situ) PMID:16602821
- Smoc2: (TS28, knock-in reporter) PMID:24194600
- Smpd1: (TS22, RNA in situ) PMID:14681479
- Smpd2: (TS22, RNA in situ) PMID:14681479
- Smpd3: (TS22, RNA in situ) PMID:14681479
- Smpd4: (TS22, RNA in situ) PMID:14681479
- Smu1: (TS23, RNA in situ) PMID:16602821; (TS28, RNA in situ) PMID:15226823; 1 more
- Smurf1: (TS28, knock-in reporter) PMID:24194600
- Snap25: (TS28, RNA in situ) PMID:16602821; (TS23, RNA in situ) PMID:16602821
- Snap47: (TS28, immunohistochemistry) PMID:16621800; (TS28, RNA in situ) PMID:16621800; 1 more
- Snap91: (TS23, RNA in situ) PMID:16602821; (TS28, RNA in situ) PMID:16602821
- Snapc1: (TS28, knock-in reporter) PMID:24194600
- Snapin: (TS28, knock-in reporter) PMID:24194600
- Snca (synuclein, alpha): (TS22, immunohistochemistry) PMID:19885730; (TS28, immunohistochemistry) PMID:19885730; 8 more
- Sncb: (TS28, RNA in situ) PMID:16602821; (TS28, knock-in reporter) PMID:24194600; 1 more
- Sncg: (TS23, RNA in situ) PMID:16602821; (TS28, RNA in situ) PMID:16602821
- Snd1: (TS27, RNA in situ) PMID:16033648
- Snhg1 (small nucleolar RNA host gene 1): (TS23, RNA in situ) PMID:16602821; (TS28, RNA in situ) PMID:16602821
- Snhg8: (TS22, RNA in situ) PMID:14681479
- Snrk: (TS23, RNA in situ) PMID:16602821; (TS28, RNA in situ) PMID:15226823; 1 more
- Snrnp200: (TS27, RNA in situ) PMID:16033648
- Snrnp35: (TS27, RNA in situ) PMID:16033648
- Snrnp70: (TS27, RNA in situ) PMID:16033648
- Snrpa: (TS27, RNA in situ) PMID:16033648
- Snrpa1: (TS27, RNA in situ) PMID:16033648
- Snrpe: (TS23, RNA in situ) PMID:16602821; (TS28, RNA in situ) PMID:16602821; 1 more
- Snrpf: (TS27, RNA in situ) PMID:16033648
- Snrpg: (TS27, RNA in situ) PMID:16033648
- Snw1: (TS22, RNA in situ) PMID:14681479
- Snx12: (TS28, western) PMID:22109349
- Snx15: (TS28, western) PMID:26115702; (TS28, knock-in reporter) PMID:24194600; 1 more
- Snx18: (TS28, knock-in reporter) PMID:24194600
- Snx3: (TS23, RNA in situ) PMID:20817026; (TS28, knock-in reporter) PMID:24194600
- Snx5: (TS23, RNA in situ) PMID:16602821; (TS28, RNA in situ) PMID:16602821
- Sobp (sine oculis binding protein): (TS28, RNA in situ) PMID:21035105
- Socs1: (TS27, RNA in situ) PMID:10867663; (TS28, RNA in situ) PMID:10867663
- Socs2: (TS22, RNA in situ) PMID:10867663; (TS25, RNA in situ) PMID:10867663; 1 more
- Socs3: (TS27, RNA in situ) PMID:10867663; (TS28, RNA in situ) PMID:10867663
- Sod1: (TS28, western) PMID:19166269; (TS22, RNA in situ) PMID:14681479; 2 more
- Son: (TS27, RNA in situ) PMID:16033648; (TS22, RNA in situ) PMID:14681479
- Sorbs1: (TS28, RNA in situ) PMID:16602821; (TS23, RNA in situ) PMID:16602821
- Sorcs1: (TS22, RNA in situ) PMID:24715575; (TS28, RNA in situ) PMID:24715575; 1 more
- Sorcs2: (TS28, RNA in situ) PMID:24715575; (TS27, RNA in situ) PMID:24715575
- Sorcs3: (TS27, RNA in situ) PMID:24715575; (TS28, RNA in situ) PMID:24715575
- Sorl1: (TS28, knock-in reporter) PMID:24194600; (TS28, RNA in situ) PMID:9726247
- Sort1 (sortilin 1): (TS23, RNA in situ) PMID:16602821; (TS28, RNA in situ) PMID:16602821; 1 more
- Sos1: (TS23, RNA in situ) PMID:16602821; (TS28, RNA in situ) PMID:16602821
- Sostdc1: (TS23, RNA in situ) PMID:16602821; (TS28, RNA in situ) PMID:16602821
- Sox1: (TS22, RNA in situ) PMID:14681479; (TS28, RT-PCR)
- Sox10 (SRY (sex determining region Y)-box 10): (TS28, knock-in reporter) PMID:24194600; (TS28, immunohistochemistry) PMID:36305367
- Sox11 (SRY (sex determining region Y)-box 11): (TS24, RNA in situ) PMID:10925158; (TS22, RNA in situ) PMID:14681479; 4 more
- Sox14: (TS28, RT-PCR)
- Sox17: (TS28, RNA in situ) PMID:16602821; (TS23, RNA in situ) PMID:16602821
- Sox18 (SRY (sex determining region Y)-box 18): (TS28, knock-in reporter) PMID:24194600
- Sox2 (SRY (sex determining region Y)-box 2): (TS24, immunohistochemistry) PMID:39557142; (TS22, RNA in situ) PMID:14681479; 3 more
- Sox3: (TS22, RNA in situ) PMID:14681479
- Sox4: (TS28, RT-PCR); (TS22, RNA in situ) PMID:14681479; 2 more
- Sox4os: (TS28, RT-PCR) PMID:26802803
- Sox5: (TS22, RNA in situ) PMID:14681479; (TS28, RT-PCR)
- Sox6: (TS28, RT-PCR)
- Sox7: (TS28, RT-PCR)
- Sox8: (TS28, RT-PCR)
- Sox9: (TS22, RNA in situ) PMID:14681479; (TS28, RNA in situ) PMID:16602821; 2 more
- Sp1: (TS26, immunohistochemistry) PMID:14576192
- Sp4: (TS26, immunohistochemistry) PMID:14576192
- Sp5 (trans-acting transcription factor 5): (TS28, knock-in reporter) PMID:24194600
- Sp8: (TS22, RNA in situ) PMID:34321999
- Spag5: (TS22, RNA in situ) PMID:14681479
- Spag9: (TS23, RNA in situ) PMID:16602821; (TS28, RNA in situ) PMID:16602821
- Sparc: (TS27, RNA in situ) PMID:2440898; (TS25, RNA in situ) PMID:8119487; 1 more
- Sparcl1: (TS28, RNA in situ) PMID:16602821; (TS23, RNA in situ) PMID:16602821
- Spast: (TS22, RNA in situ) PMID:14681479
- Spata2: (TS23, RNA in situ) PMID:16602821; (TS28, RNA in situ) PMID:16602821
- Spats1: (TS28, knock-in reporter) PMID:24194600
- Spcs2: (TS22, RNA in situ) PMID:14681479
- Spdef: (TS22, RNA in situ) PMID:14681479
- Spen: (TS27, RNA in situ) PMID:16033648
- Sphk2: (TS22, RNA in situ) PMID:14681479
- Spi1: (TS22, RNA in situ) PMID:14681479
- Spin1: (TS28, knock-in reporter) PMID:24194600
- Spint1: (TS28, RT-PCR) PMID:20152175
- Spint2: (TS28, RT-PCR) PMID:20152175
- Spire1: (TS28, RNA in situ) PMID:15053972
- Spns1: (TS28, RNA in situ) PMID:15226823
- Spock3: (TS28, RNA in situ) PMID:16602821; (TS23, RNA in situ) PMID:16602821
- Spon1: (TS27, RNA in situ) PMID:10409509; (TS28, RNA in situ) PMID:10409509; 1 more
- Spp1: (TS28, knock-in reporter) PMID:24194600
- Sppl3: (TS28, RNA in situ) PMID:16602821; (TS23, RNA in situ) PMID:16602821
- Spred1 (sprouty protein with EVH-1 domain 1, related sequence): (TS25, RNA in situ) PMID:20047999
- Sprr2a1: (TS23, RNA in situ) PMID:16602821; (TS28, RNA in situ) PMID:16602821
- Sptbn2: (TS28, knock-in reporter) PMID:24194600
- Sqle: (TS28, RT-PCR)
- Sqstm1: (TS28, western) PMID:31142229; (TS28, western) PMID:26115514; 1 more
- Src (src proto-oncogene, non-receptor tyrosine kinase): (TS28, western) PMID:15716419; (TS28, RT-PCR); 1 more
- Srcin1: (TS28, immunohistochemistry) PMID:25771685
- Srd5a3: (TS28, knock-in reporter) PMID:24194600; (TS28, knock-in reporter) PMID:20637498
- Srebf1: (TS22, RNA in situ) PMID:14681479
- Srek1: (TS27, RNA in situ) PMID:16033648
- Srek1ip1: (TS27, RNA in situ) PMID:16033648
- Srgap1: (TS27, RNA in situ) PMID:19137586; (TS24, RNA in situ) PMID:19137586; 1 more
- Srgap2 (SLIT-ROBO Rho GTPase activating protein 2): (TS23, RNA in situ) PMID:16602821; (TS22, RNA in situ) PMID:19137586; 2 more
- Srgap3: (TS22, RNA in situ) PMID:14681479; (TS22, RNA in situ) PMID:19137586; 5 more
- Srm: (TS22, RNA in situ) PMID:14681479
- Srms: (TS28, RT-PCR)
- Srp9: (TS28, knock-in reporter) PMID:24194600
- Srpk1: (TS22, RNA in situ) PMID:14681479
- Srprb: (TS28, knock-in reporter) PMID:24194600
- Srr (serine racemase): (TS26, RT-PCR) PMID:40913379; (TS28, RT-PCR) PMID:40913379
- Srrm1: (TS28, RNA in situ) PMID:16602821; (TS23, RNA in situ) PMID:16602821; 1 more
- Srrm3: (TS28, RT-PCR) PMID:30995482
- Srsf1: (TS28, RNA in situ) PMID:16602821; (TS23, RNA in situ) PMID:16602821; 1 more
- Srsf10: (TS27, RNA in situ) PMID:16033648
- Srsf11: (TS27, RNA in situ) PMID:16033648; (TS28, knock-in reporter) PMID:24194600
- Srsf2 (serine and arginine-rich splicing factor 2): (TS27, RNA in situ) PMID:16033648
- Srsf4: (TS27, RNA in situ) PMID:16033648
- Srsf5: (TS27, RNA in situ) PMID:16033648
- Srsf6: (TS27, RNA in situ) PMID:16033648
- Srsf7 (serine and arginine-rich splicing factor 7): (TS27, RNA in situ) PMID:16033648
- Srsf9: (TS27, RNA in situ) PMID:16033648
- Ssb: (TS27, RNA in situ) PMID:16033648
- Ssbp3 (single-stranded DNA binding protein 3): (TS28, RNA in situ) PMID:16602821; (TS23, RNA in situ) PMID:16602821
- Ssbp4: (TS28, RNA in situ) PMID:15226823
- Ssh1: (TS28, RNA in situ) PMID:14531860
- Ssh2: (TS27, immunohistochemistry) PMID:18442045; (TS27, RNA in situ) PMID:18442045; 1 more
- Ssh3: (TS28, RNA in situ) PMID:14531860
- Sst: (TS28, RT-PCR); (TS28, immunohistochemistry) PMID:27713499; 5 more
- Sstr1: (TS28, knock-in reporter); (TS28, RNA in situ) PMID:16602821; 2 more
- Sstr2: (TS28, RNA in situ) PMID:16602821; (TS28, RT-PCR); 1 more
- Sstr3: (TS28, RT-PCR)
- Sstr4: (TS28, RNA in situ) PMID:16602821; (TS28, RT-PCR); 1 more
- St14: (TS28, RT-PCR) PMID:20152175
- St18: (TS23, RNA in situ) PMID:24214099; (TS22, RNA in situ) PMID:24214099
- St3gal1: (TS22, RNA in situ) PMID:14681479
- St3gal3: (TS22, RNA in situ) PMID:14681479
- St3gal5: (TS22, RNA in situ) PMID:14681479
- St6gal1: (TS22, RNA in situ) PMID:14681479
- St6galnac4: (TS22, RNA in situ) PMID:14681479
- St8sia1: (TS28, RT-PCR); (TS22, RNA in situ) PMID:14681479
- St8sia2: (TS27, RNA in situ) PMID:9231707; (TS27, northern) PMID:9231707; 4 more
- St8sia4 (ST8 alpha-N-acetyl-neuraminide alpha-2,8-sialyltransferase 4): (TS27, northern) PMID:9231707
- Stag1: (TS22, RNA in situ) PMID:14681479
- Stag2: (TS22, RNA in situ) PMID:14681479
- Stam: (TS28, western) PMID:26115514
- Stam2: (TS24, RNA in situ) PMID:22143071; (TS24, knock-in reporter) PMID:22143071; 2 more
- Stambp: (TS28, knock-in reporter) PMID:24194600
- Stard10: (TS28, RNA in situ) PMID:15226823; (TS28, knock-in reporter) PMID:24194600
- Stard3: (TS22, RNA in situ) PMID:14681479
- Stat1: (TS28, RT-PCR)
- Stat3 (signal transducer and activator of transcription 3): (TS28, RT-PCR)
- Stat5a: (TS23, RNA in situ) PMID:16602821; (TS28, RT-PCR); 1 more
- Stat5b: (TS28, RT-PCR)
- Stau1: (TS23, RNA in situ) PMID:16602821; (TS27, RNA in situ) PMID:16033648; 3 more
- Stau2: (TS23, RNA in situ) PMID:16602821; (TS27, RNA in situ) PMID:16033648; 1 more
- Steap1: (TS28, RNA in situ) PMID:16602821; (TS23, RNA in situ) PMID:16602821
- Steap2: (TS28, knock-in reporter) PMID:24194600
- Stil: (TS22, RNA in situ) PMID:14681479
- Stim2: (TS28, knock-in reporter) PMID:24194600
- Stip1: (TS27, western) PMID:19760599; (TS25, western) PMID:19760599; 1 more
- Stk16: (TS28, RNA in situ) PMID:9817935
- Stk25: (TS22, RNA in situ) PMID:14681479; (TS28, RNA in situ) PMID:21111240
- Stk26: (TS22, RNA in situ) PMID:14681479
- Stk32c: (TS28, knock-in reporter) PMID:24194600
- Stk38: (TS28, knock-in reporter) PMID:24194600
- Stmn2: (TS26, immunohistochemistry) PMID:24469251; (TS22, immunohistochemistry) PMID:24469251
- Stmn3: (TS22, RNA in situ) PMID:14681479
- Stmn4: (TS22, RNA in situ) PMID:14681479
- Stox2: (TS28, knock-in reporter) PMID:24194600
- Stra6: (TS23, RNA in situ) PMID:16602821; (TS28, RNA in situ) PMID:16602821
- Stradb: (TS28, RNA in situ) PMID:16602821; (TS23, RNA in situ) PMID:16602821
- Strbp: (TS27, RNA in situ) PMID:16033648
- Strn: (TS28, RNA in situ) PMID:16602821; (TS23, RNA in situ) PMID:16602821
- Strn3: (TS28, knock-in reporter) PMID:24194600
- Strn4: (TS28, knock-in reporter) PMID:24194600
- Sts: (TS26, RNA in situ) PMID:9348204
- Stx12: (TS25, immunohistochemistry) PMID:12172780; (TS28, immunohistochemistry) PMID:12172780; 1 more
- Stx16: (TS28, knock-in reporter) PMID:24194600
- Stx18: (TS28, knock-in reporter) PMID:24194600
- Stx1a: (TS28, RNA in situ) PMID:15226823; (TS28, knock-in reporter) PMID:24194600
- Stx2: (TS28, knock-in reporter) PMID:24194600
- Stx3: (TS28, RNA in situ) PMID:16602821; (TS28, RNA in situ) PMID:15226823; 2 more
- Stx4a: (TS23, RNA in situ) PMID:16602821; (TS28, RNA in situ) PMID:16602821
- Stxbp1: (TS28, knock-in reporter) PMID:24194600; (TS28, western) PMID:32073399
- Stxbp6: (TS22, RNA in situ) PMID:21862448; (TS24, RNA in situ) PMID:21862448
- Sub1: (TS27, RNA in situ) PMID:16033648
- Sucla2: (TS22, RNA in situ) PMID:14681479
- Suclg1: (TS22, RNA in situ) PMID:14681479
- Suclg2: (TS22, RNA in situ) PMID:14681479
- Sufu: (TS28, RNA in situ) PMID:16602821; (TS23, RNA in situ) PMID:16602821
- Sult2b1: (TS22, RNA in situ) PMID:14681479
- Sun2: (TS28, knock-in reporter) PMID:24194600
- Suox: (TS22, RNA in situ) PMID:14681479
- Supt16: (TS22, RNA in situ) PMID:14681479
- Supt6: (TS27, RNA in situ) PMID:16033648
- Supt7l: (TS27, RNA in situ) PMID:16033648
- Supv3l1: (TS28, knock-in reporter) PMID:19937380
- Suv39h1 (suppressor of variegation 3-9 1): (TS28, RNA in situ) PMID:16602821; (TS23, RNA in situ) PMID:16602821; 1 more
- Suv39h2: (TS22, RNA in situ) PMID:14681479
- Suz12: (TS28, RNA in situ) PMID:15226823; (TS28, knock-in reporter) PMID:19535498
- Sv2a: (TS28, western) PMID:23937191; (TS22, RNA in situ) PMID:14681479; 5 more
- Sv2b: (TS22, RNA in situ) PMID:14681479; (TS23, immunohistochemistry) PMID:21862448; 7 more
- Sv2c: (TS28, western) PMID:23937191; (TS28, RT-PCR) PMID:23937191
- Svbp (small vasohibin binding protein): (TS25, RT-PCR) PMID:29146868; (TS28, RT-PCR) PMID:29146868
- Svop: (TS28, RT-PCR) PMID:19013223; (TS22, RNA in situ) PMID:14681479; 1 more
- Sybu: (TS28, immunohistochemistry) PMID:16750881; (TS27, immunohistochemistry) PMID:16750881
- Syn2: (TS28, RNA in situ) PMID:16602821; (TS23, RNA in situ) PMID:16602821
- Syn3: (TS28, knock-in reporter) PMID:24194600
- Syncrip: (TS27, RNA in situ) PMID:16033648; (TS25, western) PMID:22357624; 2 more
- Syne2: (TS22, RNA in situ) PMID:14681479
- Syngap1: (TS28, western) PMID:36917980; (TS28, western) PMID:31712124; 1 more
- Syngr1: (TS28, RNA in situ) PMID:9760194
- Syngr3: (TS28, RNA in situ) PMID:16602821; (TS23, RNA in situ) PMID:16602821
- Synj1: (TS22, RNA in situ) PMID:14681479
- Synm: (TS28, immunohistochemistry) PMID:16817202
- Synrg (synergin, gamma): (TS28, knock-in reporter) PMID:24194600
- Syp: (TS23, RNA in situ) PMID:24694561; (TS23, RNA in situ) PMID:16602821; 10 more
- Syt1: (TS22, RNA in situ) PMID:14681479
- Syt11: (TS22, RNA in situ) PMID:14681479
- Syt13: (TS22, RNA in situ) PMID:14681479
- Syt2: (TS22, RNA in situ) PMID:14681479
- Syt3: (TS22, RNA in situ) PMID:14681479
- Syt4: (TS22, RNA in situ) PMID:14681479
- Syt5: (TS22, RNA in situ) PMID:14681479
- Syt6: (TS22, RNA in situ) PMID:14681479; (TS22, RNA in situ) PMID:17953485
- Syt7: (TS22, RNA in situ) PMID:14681479
- Tab2: (TS22, RNA in situ) PMID:14681479
- Tac2: (TS28, RT-PCR); (TS23, RNA in situ) PMID:16602821; 1 more
- Tacr1: (TS22, RNA in situ) PMID:34321999
- Tacr3: (TS22, RNA in situ) PMID:14681479; (TS22, RNA in situ) PMID:34321999; 1 more
- Tada1: (TS28, knock-in reporter) PMID:24194600
- Taf15 (TATA-box binding protein associated factor 15): (TS28, western) PMID:28453628; (TS28, western) PMID:30354839; 1 more
- Taf1d (TATA-box binding protein associated factor, RNA polymerase I, D): (TS22, RNA in situ) PMID:14681479
- Taf4: (TS27, RNA in situ) PMID:11570813; (TS28, RNA in situ) PMID:11570813; 1 more
- Taf6: (TS28, knock-in reporter) PMID:24194600
- Taf8: (TS28, RNA in situ) PMID:11076765; (TS28, knock-in reporter) PMID:11076765
- Tafa1: (TS28, western) PMID:32123192; (TS28, RT-PCR) PMID:32123192; 2 more
- Tagln3: (TS28, RNA in situ) PMID:16602821; (TS23, RNA in situ) PMID:16602821
- Taldo1: (TS22, RNA in situ) PMID:14681479
- Tango2: (TS28, RT-PCR) PMID:14614146
- Tank: (TS28, RT-PCR)
- Tarbp2 (TARBP2, RISC loading complex RNA binding subunit): (TS27, RNA in situ) PMID:16033648
- Tardbp: (TS28, knock-in reporter) PMID:20040602; (TS28, western) PMID:30354839; 1 more
- Tars1: (TS22, RNA in situ) PMID:14681479
- Tars3: (TS22, RNA in situ) PMID:14681479
- Tatdn2: (TS28, knock-in reporter) PMID:24194600
- Tbata: (TS28, RT-PCR) PMID:17961552; (TS24, RT-PCR) PMID:17961552; 8 more
- Tbc1d1: (TS28, knock-in reporter) PMID:24194600
- Tbc1d17: (TS23, RNA in situ) PMID:16602821; (TS28, RNA in situ) PMID:16602821
- Tbc1d24: (TS28, knock-in reporter) PMID:24194600; (TS28, RNA in situ) PMID:26668325
- Tbk1: (TS22, RNA in situ) PMID:14681479
- Tbkbp1: (TS28, knock-in reporter) PMID:24194600
- Tbp: (TS28, RNA in situ) PMID:15226823
- Tbr1: (TS26, immunohistochemistry) PMID:19020026; (TS26, RNA in situ) PMID:7619531; 5 more
- Tbx1: (TS28, RT-PCR) PMID:14614146
- Tbx2: (TS28, RNA in situ) PMID:15226823
- Tbx3: (TS23, RNA in situ) PMID:16602821; (TS28, RNA in situ) PMID:16602821
- Tbxa2r (thromboxane A2 receptor): (TS28, RT-PCR)
- Tcaim: (TS28, knock-in reporter) PMID:24194600
- Tceanc2: (TS28, RNA in situ) PMID:16602821; (TS23, RNA in situ) PMID:16602821
- Tcf12: (TS22, RNA in situ) PMID:14681479; (TS28, RNA in situ) PMID:15226823
- Tcf4: (TS23, RNA in situ) PMID:16919471; (TS23, RNA in situ) PMID:21267068; 4 more
- Tcf7: (TS23, RNA in situ) PMID:21267068; (TS22, RNA in situ) PMID:14681479
- Tcf7l1 (transcription factor 7 like 1 (T cell specific, HMG box)): (TS23, RNA in situ) PMID:21267068; (TS22, RNA in situ) PMID:14681479
- Tcf7l2: (TS22, RNA in situ) PMID:14681479; (TS22, RNA in situ) PMID:17953485; 1 more
- Tctn2: (TS23, RNA in situ) PMID:16602821; (TS28, RNA in situ) PMID:16602821
- Tdrd12: (TS27, RNA in situ) PMID:16033648
- Tdrd7: (TS27, RNA in situ) PMID:16033648; (TS28, RNA in situ) PMID:15226823
- Tdrkh: (TS27, RNA in situ) PMID:16033648
- Tead1: (TS22, immunohistochemistry) PMID:39557142; (TS24, immunohistochemistry) PMID:39557142
- Tec: (TS23, RNA in situ) PMID:16602821; (TS28, RNA in situ) PMID:16602821
- Tecr: (TS22, RNA in situ) PMID:14681479
- Tek: (TS28, RNA in situ) PMID:16602821; (TS23, RNA in situ) PMID:16602821
- Tenm1: (TS22, RNA in situ) PMID:21651764; (TS22, RNA in situ) PMID:14681479; 2 more
- Tenm2: (TS22, RNA in situ) PMID:14681479; (TS22, RNA in situ) PMID:17953485; 2 more
- Tenm3: (TS28, immunohistochemistry) PMID:12915301; (TS23, RNA in situ) PMID:16919471; 1 more
- Tenm4: (TS23, RNA in situ) PMID:16919471; (TS27, RNA in situ) PMID:16919471; 1 more
- Tent4a: (TS28, knock-in reporter) PMID:24194600
- Terf2: (TS28, immunohistochemistry) PMID:28437249; (TS27, immunohistochemistry) PMID:28437249
- Tesk2: (TS22, RNA in situ) PMID:14681479
- Tet1: (TS28, RNA in situ) PMID:29108636; (TS28, RT-PCR) PMID:25582196
- Tet2: (TS28, RNA in situ) PMID:29108636; (TS28, RT-PCR) PMID:26378518; 2 more
- Tet3: (TS28, RNA in situ) PMID:29108636
- Tex2: (TS28, knock-in reporter) PMID:24194600
- Tfb2m: (TS28, RT-PCR)
- Tfeb: (TS28, knock-in reporter) PMID:24194600
- Tfip11: (TS27, RNA in situ) PMID:16033648
- Tfpi (tissue factor pathway inhibitor): (TS28, RNA in situ) PMID:16602821; (TS23, RNA in situ) PMID:16602821
- Tgds: (TS22, RNA in situ) PMID:14681479
- Tgfa: (TS28, RT-PCR)
- Tgfb2: (TS23, RNA in situ) PMID:16602821; (TS28, RNA in situ) PMID:16602821
- Tgfbi: (TS28, RNA in situ) PMID:16602821; (TS23, RNA in situ) PMID:16602821
- Tgfbr1: (TS22, RNA in situ) PMID:14681479; (TS28, knock-in reporter)
- Tgif1: (TS23, RNA in situ) PMID:8901052
- Tgif2: (TS22, RNA in situ) PMID:14681479
- Tgm2: (TS26, RT-PCR) PMID:15857675; (TS28, RT-PCR) PMID:15857675
- Tgs1: (TS27, RNA in situ) PMID:16033648
- Tgtp1: (TS22, RNA in situ) PMID:14681479
- Tgtp2: (TS22, RNA in situ) PMID:14681479
- Th: (TS23, RNA in situ) PMID:16602821; (TS28, RNA in situ) PMID:16602821
- Thap6: (TS28, RNA in situ) PMID:16602821; (TS23, RNA in situ) PMID:16602821
- Thbs3: (TS27, RNA in situ) PMID:8400410
- Thbs4: (TS28, knock-in reporter)
- Thnsl1: (TS23, RNA in situ) PMID:16602821; (TS28, RNA in situ) PMID:16602821
- Thoc2l: (TS23, RNA in situ) PMID:16602821; (TS28, RNA in situ) PMID:16602821
- Thra: (TS22, RNA in situ) PMID:14681479; (TS28, knock-in reporter) PMID:24194600
- Thrap3: (TS28, RNA in situ) PMID:15226823
- Thrsp: (TS23, RNA in situ) PMID:16602821; (TS28, RNA in situ) PMID:16602821; 2 more
- Thsd7a: (TS23, RNA in situ) PMID:16602821; (TS28, knock-in reporter) PMID:24194600; 1 more
- Thtpa: (TS22, RNA in situ) PMID:14681479
- Thumpd3: (TS27, RNA in situ) PMID:16033648
- Tia1: (TS27, RNA in situ) PMID:16033648
- Tial1: (TS27, RNA in situ) PMID:16033648
- Tiam2: (TS24, RNA in situ) PMID:24952961; (TS25, RNA in situ) PMID:11900975; 2 more
- Timeless: (TS27, RNA in situ) PMID:25448545; (TS25, immunohistochemistry) PMID:25448545; 1 more
- Timm22: (TS28, knock-in reporter) PMID:24194600
- Timp2: (TS28, RT-PCR) PMID:16985004
- Timp3: (TS28, knock-in reporter) PMID:24194600; (TS22, RNA in situ) PMID:34321999
- Tiprl: (TS28, knock-in reporter) PMID:24194600
- Tjp1: (TS28, RT-PCR)
- Tkt: (TS28, RT-PCR); (TS22, RNA in situ) PMID:14681479
- Tlcd5: (TS28, knock-in reporter) PMID:24194600
- Tle1: (TS22, RNA in situ) PMID:14681479
- Tle2: (TS22, RNA in situ) PMID:14681479
- Tle3: (TS22, RNA in situ) PMID:14681479
- Tle5: (TS23, RNA in situ) PMID:21267068; (TS22, RNA in situ) PMID:14681479
- Tlk1: (TS28, knock-in reporter) PMID:24194600
- Tll1: (TS28, RNA in situ) PMID:10767089
- Tlr2: (TS28, RNA in situ) PMID:16602821; (TS23, RNA in situ) PMID:16602821
- Tlr5: (TS27, RNA in situ) PMID:16033648
- Tlr7: (TS28, RNA in situ) PMID:22666391; (TS28, immunohistochemistry) PMID:22666391
- Tlr9: (TS28, immunohistochemistry) PMID:22666391; (TS28, RNA in situ) PMID:22666391
- Tlx2: (TS22, RNA in situ) PMID:14681479
- Tlx3: (TS23, RNA in situ) PMID:16602821; (TS28, RNA in situ) PMID:16602821
- Tm4sf20: (TS23, RNA in situ) PMID:16602821; (TS28, RNA in situ) PMID:16602821
- Tm9sf1 (transmembrane 9 superfamily member 1): (TS28, western) PMID:38719197
- Tm9sf2: (TS28, western) PMID:38719197
- Tm9sf3: (TS28, western) PMID:38719197
- Tm9sf4: (TS28, RNA in situ) PMID:16602821; (TS23, RNA in situ) PMID:16602821; 1 more
- Tmco6: (TS28, knock-in reporter) PMID:24194600
- Tmed3: (TS28, knock-in reporter) PMID:24194600
- Tmed4: (TS28, RNA in situ) PMID:16602821; (TS23, RNA in situ) PMID:16602821
- Tmeff1: (TS28, RNA in situ) PMID:11025219; (TS23, RNA in situ) PMID:11025219; 1 more
- Tmem106c: (TS28, RNA in situ) PMID:15226823
- Tmem109: (TS28, RNA in situ) PMID:16602821; (TS23, RNA in situ) PMID:16602821
- Tmem129: (TS28, knock-in reporter) PMID:24194600
- Tmem131l: (TS22, RNA in situ) PMID:14681479; (TS22, RNA in situ) PMID:17953485
- Tmem132a: (TS28, knock-in reporter) PMID:24194600; (TS28, RNA in situ) PMID:35690356
- Tmem132b: (TS28, RNA in situ) PMID:35690356
- Tmem14a (transmembrane protein 14A): (TS28, knock-in reporter) PMID:24194600
- Tmem151b: (TS28, knock-in reporter) PMID:24194600
- Tmem161b: (TS28, knock-in reporter) PMID:24194600
- Tmem176b: (TS22, RNA in situ) PMID:14681479
- Tmem181a: (TS28, knock-in reporter) PMID:24194600
- Tmem222 (transmembrane protein 222): (TS28, knock-in reporter) PMID:24194600
- Tmem33 (transmembrane protein 33): (TS23, RNA in situ) PMID:16602821; (TS28, RNA in situ) PMID:16602821
- Tmem35a: (TS28, western) PMID:27170659
- Tmem50b: (TS28, RNA in situ) PMID:18541381; (TS22, RNA in situ) PMID:14681479
- Tmem51: (TS28, knock-in reporter) PMID:24194600
- Tmem59l: (TS28, RNA in situ) PMID:15226823
- Tmem64: (TS28, RNA in situ) PMID:15226823
- Tmem86a: (TS28, RNA in situ) PMID:15226823
- Tmem9: (TS28, RNA in situ) PMID:16602821; (TS23, RNA in situ) PMID:16602821
- Tmod2: (TS28, knock-in reporter) PMID:24194600

Structure: hippocampus
Identifier: EMAPA:32845
Parent terms: part of telencephalon; part of hippocampal formation
Child terms with annotated genes: hippocampus marginal layer (8); hippocampus ventricular layer (30); hippocampus region (623); fimbria hippocampus (45); hippocampus layer (362); hippocampus alveus (4)
